Gene list: appendage segmentation (GO:0035285)
Species: Drosophila melanogaster
Database: FlyEnrichr library GO Biological Process 2018
Set type: genes annotated to a Gene Ontology biological process

Genes (12):
- ap (apterous)
- Bx (Beadex)
- Cdk8 (Cyclin-dependent kinase 8)
- CycC (Cyclin C)
- Delta (delta)
- fng (fringe)
- kto (kohtalo)
- N (Notch)
- Ser (Serrate)
- skd (skuld)
- ss (spineless)
- tsr (twinstar)
